GABOXADOL
Homo sapiens, Enrichr library DGIdb Drug Targets 2024

Set type: protein targets of a drug or compound
Resource: https://dgidb.org/

Genes (13):
GABRA1 GABRA3 GABRA5 GABRB1 GABRB3 GABRG2 GABRE GABRB2 GABRP GABRA4 GABRA6 GABRG1 GABRA2
